Disease: thrombophilia due to activated protein C resistance
Species: Homo sapiens
Database: Alliance of Genome Resources disease annotations
Description: A thrombophilia characterized by resistance of F5 to cleavage and inactivation and increased tendency for thrombosis that has material basis in heterozygous mutation in F5 on chromosome 1q24.2.
Identifier: DOID:0111902
Synonyms: activated protein C resistance; APC resistance; Apc Resistance, Leiden Type; Factor V Leiden Thrombophilia; Hereditary Resistance To Activated Protein C; PCCF DEFICIENCY
Parent terms: is a autosomal dominant disease; is a thrombophilia; is a Inherited Blood Coagulation Disease; is a Coagulation Protein Disorders
Evidence codes: IAGP association of genotype and phenotype; IDA direct assay

Associated genes (2):
- PROC (protein C, inactivator of coagulation factors Va and VIIIa): implicated, IDA PMID:25196808
- F5 (coagulation factor V): implicated, IAGP
